Signature: Lung_Rohrbeck08_39genes_CancervNormal
Species: Homo sapiens
Database: GeneSigDB
Description: Table 6: Genes found by genetic programming for discrimination between SCLC  NSCLC (AC and SCC) and normal lung tissue. AC = adenocarcinoma  SCC = squamous cell carcinoma  SCLC = small cell lung cancer  NT = normal lung tissue
Tissue: Lung
Study organism: Human
Platform: affy_HG-Focus
Source paper: PMID 18992152, table61

Genes (36):
ADCY3 ALOX15 ANKMY1 ATP2B1 CASK CELSR3 CHST2 CLCA2 CTSH DGKA DLK1 DNAAF11 DNAI1 EFS ERBB2 FANCA FGG GSTA3 ID4 ISL1 KIF13B KRT5 KRT7 MIPEP NKX3-1
POU4F1 PTPRZ1 RAB17 RAB40B RSPH14 SCNN1A SEMA3F SERPINA1 SLC39A8 VNN3P XYLT2
